chromosomal disease
Homo sapiens, Harmonizome dataset DISEASES Text-mining Gene-Disease Association Evidence Scores

A genetic disease that has_material_basis_in extra, missing, or re-arranged chromosomes. (Human Disease Ontology, DOID_0080014)

Set type: disease
Association: gene-disease associations from automated text-mining of biomedical literature
Measurement: association by text-mining

Genes (1520):
UBE3A, PAPPA, SNRPN, AFP, GNRH1, TBX1, SRY, DYRK1A, SHOX, NR0B1, KISS1R, GNRHR, NDN, CDKN1C, ANOS1, RCAN1, PTER, GTF2I, GABRB3, DSCAM, PROKR2, GTF2IRD1, IGF2, NR5A1, LETM1,
TAC3, IGF1, KISS1, PROK2, GRB10, TACR3, SIM2, FGFR1, TRPV6, VPS26C, MKRN3, GABRA5, ZFY, APPL1, NPAP1, NSD2, ETS2, WT1, ELN, UBE2S, GHRL, CHD7, DYNC1I2, GTF2IRD2, APP,
FGF8, WDR20, SOD2, TSPY3, TSPY10, TSPY1, RPS4X, PFKL, UBE2K, NSMF, TTC3, MECP2, DOP1B, NELFA, AGO2, INS, SH3BGR, MAST4, CBS, MTRR, ITSN1, NIPA2, P2RY8, POLR3A, MTHFR,
IGFBP3, LEP, GSC2, ZBTB21, KCNQ1, SH3BGRL, DMRT1, CRELD1, SOX9, AMH, NAP1L4, SYNJ1, CTCF, TMEM50B, RPS4Y1, RCAN2, SHBG, DYRK4, DBN1, TRH, KCNJ6, APOE, S100B, DSCR4, GET1,
ATP10A, GHRH, SLC5A3, DHH, MTR, HIRA, FMR1, UFD1, WDR4, CBR1, FPR1, POMC, COMT, AMELY, CHAT, TGM1, NIPA1, GHR, CRLF2, BACE2, RCAN3, CYFIP1, SULT2B1, ADAM12, AMELX,
GALNT17, NSUN5P2, PRL, PHLDA2, USP29, MCM8, PKNOX1, PIGP, AR, HERC2, POLR3B, BAZ1B, RUNX1, NDUFV3, PRODH, SNURF, SIM1, PDLIM1, TSSC4, HS6ST1, DYRK3, PAX6, HMGN1, GPX1, RIPPLY3,
MALT1, CD79A, GPX5, GPX4, ASIC1, PROP1, ASCL2, LIMK1, MAGED1, SLC9A6, GART, NGF, ZXDB, FSHB, FSHR, ZFP57, PSMG1, PYY, ACHE, GDF6, BACE1, ARVCF, CTNND2, GABPA, SUDS3,
COL6A1, EFHC2, RBMY1J, RBMY1F, POM121L7P, IGFBP1, DYRK2, SAMSN1, BMP15, HRAS, INHA, TASL, DYRK1B, OSCAR, GK, PSG9, DGCR6L, DMRT3, TRIM50, RCC1L, DNAJC30, ZXDA, NFAT5, ALPP, PEG3,
GABRG3, MNX1, GAS2L3, DONSON, LINC01547, SVOPL, SMIM11, FAM50B, MRPL39, SLX9, ENTREP1, MTRES1, TRIM74, RBM4B, NEURL4, SHOX2, SGCE, DSCR8, OCA2, ALPG, ALPL, YARS1, ZNF214, BDNF, LETM2,
MAPT, FZD9, NSMCE3, IHH, FLRT3, PCP4, PLAGL1, INSL3, PLD6, DGCR2, COPG2, YWHAG, GATD3, PFKM, MX1, CDKN2A, MORC3, ZFX, PGF, LEPR, ZNF215, TSPAN32, FGFR3, CAT, ARC,
CCL4, USP25, PSEN1, GHSR, ZNF74, RHD, CAPRIN2, DNM1, SLC9A7, YBEY, NUP93, SUPT3H, DGCR6, DLK1, GH1, CDKL5, GATA2, FOXL2, NICOL1, RBM8A, KRTAP9-3, LATS1, GAPDH, MIRLET7C, SOD1,
EPGN, GNAS, CABIN1, CDY1B, HTR2C, SH3GL2, PRDM15, DAZ1, CD33, TUBGCP5, PAPPA2, NIF3L1, C2orf80, STS, COL6A2, CNDP2, PRKN, IGF2R, GRIK1, RBM11, NF1, BUD23, NSUN5, CCT8, FGF9,
CFAP410, AIRE, HCST, REPS1, PHYHIP, MC4R, CBR3, TPO, CDY1, SNX27, KIFBP, BRWD1, SLC25A1, UMODL1, TIAM1, PHB2, ABCC8, LAX1, DAZ2, ATP5F1A, H3-7, MAP3K1, VPS37D, CORO7, ZNF597,
STMN2, H3-3B, H3-3A, BGLAP, TG, TAB3, TMOD2, CLK3, RIMS4, CFDP1, NSD3, NUDCD3, SMCP, LHB, DCXR, SETD4, RTCB, GATA1, BCL10, BCHE, CSH1, PDXK, SERPINB11, HCRT, EVA1C,
PRRG4, IMMT, PRKY, DMRT2, C11orf21, C21orf58, GOLGA6L2, DNMT3L, CHRNA7, PLXNC1, CD4, TP53, JAK2, RABIF, LIG3, BHMT, SMARCA5, CPA1, EPS15, NFATC1, HIRIP3, ZRANB1, SPTBN1, EDNRB, TH,
CD7, NLRP2, SLBP, TPH1, IL17RD, SNAPC3, MRPS18A, STRIP1, STRIP2, GCG, IKBKG, CHAF1B, U2AF1, GATA4, TEF, RFC2, PSMC3IP, ZNF274, DSCAML1, EPS15L1, RUFY3, ZNF143, SUMO3, GOLGA8G, GOLGA8F,
GOLGA8EP, FAM193A, SERPINA6, ACTG1, FGF17, PAEP, DRAXIN, ACTB, IGF2-AS, MRPL58, CTCFL, RALGPS1, CSH2, HAPSTR1, HIP1, MEF2C, KCNJ15, SUMO2, TNIP2, CD19, IKZF1, CALB1, AMPH, NRXN1, SULT2A1,
SCARF2, CALN1, OR4N4, UBE2QL1, SHH, UBE2H, ETS1, MED15, ZNF81, SH3GLB2, AGRP, SNX1, SEPTIN5, PRMT2, OLIG2, ZNF708, ZNF138, WHAMMP3, KRR1, ABHD11, SEMA7A, SPRY4, CLEC3B, ITGB3, FN1,
CREB1, SIN3A, GPC4, UBB, SST, EBF2, SERPINB5, IL1RAPL1, ZRANB3, SUGCT, BIRC3, DLX5, LETMD1, CST3, CDY2A, ATM, LGALS13, TRAPPC10, PCNT, FTL, FTH1, METTL16, PFKP, SOX3, GRAP2,
PTH, SERP2, NSD1, FLT3, DOK6, ZFPM2, ZIC2, NRIP1, FGFRL1, OLIG1, FMO2, NLRP7, HLCS, NOTCH1, PUS10, SEC23A, ZBTB35, PCBP3, NOP2, DCC, PPIH, GNB1L, HESX1, XG, CARD16,
KCNF1, CCDC8, MAGEH1, SNU13, MAP2, HIPK3, NRDC, SLC22A23, SEM1, CRP, AVEN, CYP21A2, SNAP25, KCNJ11, ITGA2B, NANS, IGF1R, CALB2, ENO2, NCAM1, RANBP1, CECR2, RBM28, ATRX, UTY,
SUPT4H1, STRA8, STAR, CD34, PGK1, LUZP2, NAA60, GSR, TF, GRM5, CRKL, JAK3, OR1E1, SYP, HBG2, SYNGR2, MCM3AP, ESD, LARS1, ZNF451, WHAMM, LHX3, CTSB, POFUT2, GALNT9,
GGT1, TAGLN3, FABP7, TBX5, RELN, NPY, RTL9, NOP14, BEGAIN, P2RY12, SRD5A2, NCF1C, ATP5MG, WSB2, BCS1L, PILRA, HSPA13, TTR, PAXBP1, CP, FGFR2, NGFR, IL3RA, GRB14, RNF167,
ETV6, NCOA2, SRPRB, SERPINB10, FTHL17, CPA4, CTH, GDF9, ARHGAP25, NPDC1, ESS2, UBR1, RGS7BP, MAP3K7CL, RHCE, FOXD4, UPK3B, IGLV3-21, SPANXA1, SPANXA2, SOX2, OXTR, EZH2, UNC5A, CRH,
PRKACG, CPLX1, ENSA, HSD17B1P1, CDK5, ADSL, RAD54L2, IGSF3, GLRA1, NEFH, CBFA2T3, NCF1, MRPL40, IFNAR1, EIF4H, HSD3B1, RRP1B, SGIP1, NKX2-6, HPRT1, PPY, CLDN14, ZNF132, SLC19A1, ALB,
FSCN1, KIF21A, CALCA, SIX3, PSG6, BTG3, TBL1X, TSPYL1, NEFM, RASGRF1, APCS, SYCP3, KLF10, ASMTL, MUC13, MPO, TCHP, DMD, OTUD4, TCF4, OR5AC2, RXYLT1, FANCL, REST, MLXIPL,
APCDD1, APEX2, ABCG1, MXD4, GABRG2, MBOAT4, EGR3, NETO2, EYA3, H2AC11, IFNAR2, ETV2, SMC1B, RNF216, HADH, PDE9A, FOXG1, OTUD4P1, SCG5, EYA1, SUPT5H, EDN3, GFAP, LAT2, SLC67A1,
MECOM, PCSK1, RB1, KIF17, CHODL, PRNP, GRB7, RBMS1, GTPBP6, FST, WEE1, TPTE, CENPC, AUTS2, DCLK2, NDP, SYN1, KCNE2, ZNF24, TBL1Y, GTF3A, MRPL13, SLC6A5, SERINC1, SLC16A1,
ZNF133, ERP29, GSN, BCL6, DLG2, NRAS, ZMYM5, CD36, PAX5, VIP, LHX9, ZFPM1, GPC3, CPA2, DIO3, ASAP2, NFYA, NPS, STAG3, MICU1, MPPED2, NIT2, SLC7A2, OTUB1, CLDN8,
ETV3, RSU1, RSPH1, FBN1, TMEM67, F8, B3GAT1, EHMT1, ANTXR2, SNORA29, ZKSCAN1, KCNA3, MME, MZF1, TFB1M, RXFP2, C11orf58, ARID4B, CHRFAM7A, IL2, KCNJ12, FOS, KANSL1, USF1, IL10RB,
ARSL, ZFR, FGF1, NXPH1, SEMA3A, DYNLT3, KCNE1, PLA2G2A, NANOS2, CYP26C1, COBL, JAK1, PHLDA1, L1CAM, RSPO4, DUSP6, INCA1, PAX2, GRB2, VSX1, ITGAL, GSK3B, MAP4, MSX1, RCBTB2,
KYAT1, CHAF1A, PJA1, JAM3, SOS2, OBSL1, TMPRSS15, FARSA, PER1, UBE3C, HP, SP4, THPO, CAMK2G, CPA5, HLA-C, SCARB2, CTRL, GABRR2, KRAS, GP1BA, C8A, SERINC2, HPR, CSTB,
IL6, KDM2A, JMY, NAPG, KHDC3L, GLI3, BNIP1, MANF, ARSA, ELOA, G6PD, MPRIP, UXT, COQ7, DSE, LHCGR, SLCO3A1, PARN, NBEAL2, PBX1, USP28, CPLX3, ACD, HAND2, CDH12,
DISP1, KCNN1, HLA-A, PTTG1IP, DNAH8, LMO1, TBL2, RBM4, ARPP19, PARVA, MYB, B4GALNT1, EPHA5, ZNF23, TGFB1, CD5, DPM2, DNTT, APOA1, CRK, FTCD, UBE2G1, TPH2, GAD2, BCL7B,
TUBB1, AMHR2, ACP2, ZNF141, GAP43, GATA5, PRDM9, SNCB, PRR4, F5, SPATA7, FCGR1BP, CLIC2, PPP2R3B, LAMA1, UBE2B, STAM, CST1, C1orf167, EPB41L3, PURA, MKKS, GZMK, CSF2RA, CRIPTO,
ARID3B, COL6A3, NPY2R, PHKA1, OFD1, PDE8A, CTNNA1, CUX2, GFI1B, ACTN1, CTRB1, HSD17B6, SLC17A5, MTMR12, TREH, LIN7C, RAB3GAP1, MBD5, STRA6, GABRA3, FOXD3, ARID4A, CLPS, UBE2G2, CYP19A1,
SLC15A4, PRRX1, OMA1, KDM2B, NDUFS2, NIPBL, LRPAP1, JCHAIN, MFN2, DCLK3, IVD, LGR4, MS4A1, DTNA, TMEM54, IGFALS, GGT2P, DIAPH2, BEST4, SUB1, CD5L, RYR3, SEMA5A, LEMD3, CLTRN,
MNT, SLC75A1, MPL, TNS3, GLRB, ZFP36L1, AASDHPPT, CDH6, MPZ, TOX, GLRX, SALL4, PZP, VPS13D, MLH3, NPHP1, PEG10, SAR1B, NLGN4X, TMEM216, ANKRD11, SYVN1, HAS3, CHD8, STX1A,
CHPF, WDR13, UPK1B, PMP22, VEZF1, PDP1, DNAH5, APOL2, DNAJB9, FOXP1, TACC1, CDC45, CUL7, CXXC5, MCPH1, AKR7A2, SYNM, FANCB, SLC7A1, FTSJ1, OS9, BIN3, MKS1, GBX2, MAPK6,
F9, TMPRSS11D, LHX4, BCL7A, GABRA1, DLX6, NFATC3, NEUROD2, UBE3B, ZC3HC1, CXXC1, NFU1, DGCR8, MYEF2, A1CF, MANEAL, SMC1A, TRIO, TERT, KCNA4, CENPE, H2AX, DEXI, STK25, IGHA1,
HOXA4, HOXC8, SLC7A4, ZDHHC17, DUSP4, TGFB3, CTBP1, DCSTAMP, EPHA6, CHRM5, PGPEP1, CLDN3, FOXH1, MLST8, PSD3, SLC6A8, SERPINB2, MAP7, UCHL5, HERC1, USP9X, MED10, TACC3, TUBA1C, CXCR5,
KLHL17, OTX1, CD151, EFEMP2, TUBA1B, ESR2, ID4, CELF2, SPRY2, IGBP1, COL4A2, SIX1, VIPR2, DRD5, GSTT2, MARS1, CLDN4, BGN, GSTT2B, DAAM1, CUX1, GH2, PLXND1, PLEK, SH3BP2,
CTNNA2, BLNK, SALL1, CRLF1, REV3L, DIRAS3, GP9, UBE2A, NEUROG2, CDK10, BCOR, HIF1AN, HTR2B, HOXB9, ACP4, CLCN3, TAF1L, USP7, DVL3, F11, PSMC3, CLCA4, CHD1L, FZD2, SETDB1,
ATP6V0A2, SIAH1, NKX2-5, INA, CAMK1D, RBBP5, MAGEB1, USP18, PPM1D, BHLHE22, TPI1, GAB1, MC5R, HOXB6, CITED2, PRKX, LCT, DAZL, REV1, CLCA2, SKP1, AZU1, PSMD4, OPHN1, SLC39A14,
SLK, STAC, MAMLD1, TBX19, SETD2, POU3F4, QDPR, PAX4, LIN28B, RLBP1, PLAG1, WNT3A, SMAD5, BBOX1, ZNF804A, SLC9A9, IGH, ECT2, DLX1, AIMP1, INSR, MLX, RSPO1, PVALB, MAD2L2,
ZEB2, TADA1, SMARCB1, TMOD3, AGAP3, POLK, HEXB, BOK, PCCA, SRSF2, GJC1, YWHAE, UPK3A, TRPC3, GABRD, CD3E, TFRC, DDX4, INHBB, GOLPH3, HMGA2, TRO, RAG1, VAX1, SLC12A6,
SLC7A11, PDE5A, ST6GALNAC1, ANK3, INTU, RBPJ, HOMER1, PIGF, DNMT1, ADD1, USP9Y, HTN3, CLCA1, EMX1, SLC1A2, FOXA2, SLC6A11, LAPTM4B, CYP26A1, SOX11, CLCN2, TBX3, BTK, RETN, PCDH11Y,
GPR35, ADIPOR2, COL1A2, ELP1, PDZK1IP1, RPL13A, SCN8A, PIP5K1B, ZKSCAN7, H2AC14, H2AC7, XPO4, FGF14, SATB2, CMC4, H2AZ2, DMBT1, H2AB2, MACROH2A2, ANAPC1, H2AB1, MRS2, IFNGR2, H2AC12, H2AJ,
TMEM131, PYCR1, STAT2, H2AC17, DVL1, RGS4, E2F1, AMBP, PIM2, PRC1, APOL1, CD48, SHMT2, H2AC8, H2AC4, PAX3, PRDX6, DAO, CLIC6, TES, DHCR7, GRIA1, DDX3X, TFDP3, UTF1,
CCK, DBH, GCDH, UBA3, GCFC2, KRIT1, AMD1, CNTNAP2, PALLD, PDE10A, CD1B, OTX2, TXNRD2, DCK, C8B, KCNB2, JAM2, MESP1, NMB, CYP24A1, ASPM, PCDH11X, STRBP, MED12, WIPF2,
ITGB2, QRSL1, RPL15, PICALM, ADH4, SERPINE2, PDXP, LMNB1, HTR1A, MACROH2A1, FLAD1, CSNK1D, LDOC1, ERCC3, RNF7, P4HTM, MUC7, FMNL3, NBAS, SRSF4, MTHFD1, PTPRZ1, PBRM1, DNM2, PRPS1,
SLC9A1, BCLAF1, XPO1, COL1A1, EGR1, PRG2, KCND2, LRP2, NCR3, NFATC2, H4C3, H4C2, H4C1, H4C6, H4C5, H4C4, H4C12, H4C11, H4C9, H4C8, H4C15, PSTPIP2, H4C14, PDYN, H4C13,
H4C16, GLI2, GLIS2, PSEN2, HRK, SRC, TFAP4, GATA6, SPAG5, HJV, CRPPA, FBN2, VPS29, NCK2, NEXN, CLTA, TFPI2, NDUFA1, TMPRSS2, ASXL1, NACA, WFS1, EFNA3, NADK, CASP3,
TP63, UBASH3A, ERLIN2, PHF6, APRT, ABHD16A, TECR, FEZF1, PAFAH1B1, SNAI2, FGF10, IFNA5, RABEP1, KLF6, LOXL1, SLC12A7, VDAC3, POU2F1, EMX2, SUPT20H, PHF1, GUCY2C, DCAF7, PSMA5, SLC26A5,
CDH13, ECE1, PHIP, MIR98, CASZ1, DAPK3, NR2E1, ADAR, CGB7, MT4, CGB5, NR2F2, GRID2, DECR1, NPHS1, VAC14, OXT, F13A1, LHX8, COL18A1, AHSA1, LIMD1, GRIA4, CTNND1, PRDX3,
ABCA7, DNAI2, EPHA1, CDH2, RET, EGOT, CDK1, LIG1, ELANE, SCN2B, ROCK1P1, SCG2, FXYD1, BCL3, NKX1-1, NPAS4, HRH3, BCR, BRMS1L, MAGEA9B, MAGEA9, TAF1, MT3, PIGG, IGLV3-9,
NR4A2, PEPD, HOXB7, SPOCK1, CTNNB1, CGB3, CGB8, SOS1, TAL1, CRADD, DST, RGMA, SPO11, ALLC, GALP, SLC71A1, SPRY1, EIF3F, MARCHF7, ARRB1, RBP3, NDUFS1, FLT1, RTN4R, RASA1,
GRIN2B, IGHV3-9, REG1A, LMLN, LFNG, PNMA2, IGLL5, KLRG1, PHYH, USP5, MTOR, RBP4, CRY1, BMP2K, LIN9, FHL1, ST7, NR1I2, ATR, HEY2, ALDH18A1, MC2R, SGO1, ROCK1, PARD3,
ATP2B4, CFTR, ATL1, CALM3, CALM2, PDE6B, OR5K1, UBA52, CASK, NLGN2, OR3A1, SET, MATR3, NAPA, SLC5A8, RIPK4, CALM1, ERG, PROK1, DNAJC6, BAGE2, JUN, VDR, BACH1, SEPTIN11,
PITX2, ISL1, HBE1, GOSR2, SLC29A3, ST18, TRAC, PRIM1, HUWE1, IGLL1, XYLT2, NFYB, FGF20, FSIP1, CXADR, CDA, NDUFB11, BLOC1S4, DNMT3A, EDNRA, FOXP2, SCN2A, HEXIM1, SCARB1, IL1B,
GABBR1, HES5, MAF, GDNF, SERPIND1, RND1, MEA1, BBS4, FAM3B, HNF1B, EGFR, DDC, CHRNA1, FCMR, TFR2, PTGDR, KDM5C, GLP1R, RTN1, NME1
